regulation of circadian sleep/wake cycle, wakefulness
Sus scrofa, Gene Ontology annotations

Any process that modulates the rate, frequency, or extent of the wakeful phase of the circadian sleep/wake cycle. The wakeful phase is the part of the circadian sleep/wake cycle where the organism is not asleep.

Identifier: GO:0010840
Parent terms: is a regulation of circadian sleep/wake cycle
Regulates: regulates circadian sleep/wake cycle, wakefulness
Child terms with annotated genes: positive regulation of circadian sleep/wake cycle, wakefulness (1)
Aspect: biological process
Evidence codes: IEA electronic annotation; ISS sequence or structural similarity

Genes annotated directly (1):
- HCRTR2 (hypocretin receptor 2): involved in, ISS; IEA

Further genes annotated to more specific terms (1):
- NLGN1 (neuroligin 1)
